calcium ion sequestering activity
Macaca mulatta, Gene Ontology annotations

Binding to a calcium ion to prevent it from interacting with other partners or to inhibit its localization to the area of the cell or complex where it is active.

Identifier: GO:0140314
Parent terms: is a metal ion sequestering activity
Aspect: molecular function
Evidence codes: IBA biological aspect of ancestor; IEA electronic annotation

Genes annotated directly (3):
- CASQ2 (calsequestrin 2): enables, IBA; IEA
- CASQ1 (calsequestrin 1): enables, IBA
- A0A5F8APL3: enables, IBA
